GO term: G-protein beta/gamma-subunit complex binding
Species: Nakaseomyces glabratus CBS 138
Database: Gene Ontology annotations
Description: Binding to a complex of G-protein beta/gamma subunits.
Identifier: GO:0031683
Parent terms: is a protein-containing complex binding
Aspect: molecular function
Evidence codes: IEA electronic annotation

Genes annotated directly (2):
- CAGL0I08195g: enables, IEA
- GPA1 (guanine nucleotide-binding protein subunit alpha): enables, IEA
